# calcitonin family receptor activity

Organism: Gallus gallus
Source: Gene Ontology annotations
Aspect: molecular function
Evidence codes: IEA electronic annotation

Combining with any member of the calcitonin family (e.g. adrenomedullin, adrenomedullin 2 (intermedin), amylin, calcitonin and calcitonin gene-related peptides (CGRPs)) to initiate a change in cell activity.

Genes annotated directly (1):
- CALCR (calcitonin receptor): enables, IEA

Further genes annotated to more specific terms (2):
RAMP3, CALCRL

Identifier: GO:0097642
Parent terms: is a G protein-coupled peptide receptor activity
Child terms with annotated genes: adrenomedullin receptor activity (1); calcitonin gene-related peptide receptor activity (1); calcitonin receptor activity (2); amylin receptor activity (2)
